# BARHL2 (BarH like homeobox 2)

Organism: Homo sapiens
Source: ChEA3 tissue library, skin
Content: genes co-expressed with the factor in samples of this tissue

Co-expressed genes (300):
HEY1, POU4F1, CDX2, LBX1, E2F6P4, MNX1, NKX2-5, PRDM13, RHOXF1P3, ZNF768, HMX1, HOXD13, CRYGD, AMOT, RADX, ZNF703, CSNK1E, RP6-24A23.6, GATA4, SPDYC, IRS4, RPS2, PDX1, SHISA8, GBX1,
RPRM, RP11-345F18.1, HOXB9, FOXRED2, SPINK2, DHFR, ALKAL1, ABCC8, RHOXF1P1, CDC25A, TAS2R2, EXO1, UTS2R, NUP62CL, ZCCHC12, SLAIN1, ZNF503, CDC7, RPS4X, IGLVIVOR22-1, FOXC1, ESX1, NKX3-2, USP1, RNF138,
RPL39, NTMT2, PARP1, LRFN1, BCOR, CALCB, PDIA2, CDT1, SMIM45, CSPG5, HAND1, RAC3, P2RX2, PRSS30P, GPC5, PDXP, HMGN1, CYP4F32P, GPR27, ASB12, EMX1, CRHR1, HES4, MAZ, SNAP91,
SCML1, RBBP4, RBBP7, RBM11, CBY2, RIPPLY2, ATP6V0E2, PPP1R8, TOMM20, HELT, NKX2-3, COQ8A, RASGEF1C, HPCAL4, BEX2, HOXA5, H1-0, C19orf81, GDI1, GSTM3P1, C1orf35, TRAV18, KCNJ4, NUP133, EPHA7,
CLEC4F, CKB, KRTAP19-1, MIEF1, RNF40, EMD, HBQ1, C1QL4, EEF1G, PNMA8A, SOWAHA, CIMAP1D, RPRD1A, DIPK1B, NKX2-4, ATF4, MDK, NKX2-2, ANKRD34B, HDAC1, ISYNA1, MST1, FUZ, GOLGA8T, DTL,
ARF1, MAPK8IP2, URAD, RPA2, MANEAL, PYCR2, NUP210, YARS1, AK2, PVALB, RFC5, RP13-346H10.2, PRR14, C2orf72, LIN9, MYBL2, MRPL37, PODXL2, NT5C1A, FAM50A, RRM2P3, RPL4, PLS3, DMRT3, FBXL21P,
AP000936.1, CALY, GLO1, PRMT6, MZT1, TAF5L, HIRIP3, PAGE4, VARS2, PAN2, SULT4A1, RP11-415I12.2, BP-2171C21.4, B4GAT1, MMD2, AC254560.1, MTARC1, RPSA, AGBL5, HIC2, ART5, DUSP9, TIMCC, GSC, HOXD10,
ABCA3, SERTM1, GALNT13, PYGL, FLT4, CCDC117, PMAIP1, DOCK3, TNMD, NKRF, OLIG2, SEPHS2, SMC1A, KLHL14, CEBPG, SESN2, NT5C3B, RPL29, SDE2, PHF6, DCLRE1A, PNCK, FANCI, FEN1, ATPAF1,
ADAM11, RPL36A, TLX3, NCAPG2, ZNF48, SERBP1, DEAF1, LIG1, FANCD2, FOXN4, BEX4, ZNF853, PRPS1, RFC2, KHK, MPI, GLA, CTB-52I2.4, DONSON, MST1P2, SIX2, RP11-761N21.2, KHDRBS1, HAPLN2, RP11-364B14.3,
TMEM106C, ECEL1, ADAMTS13, TMUB1, ADCK2, CA8, LRRC3, MESP1, ADRA2C, GPRASP2, NUP205, RP11-545A16.3, CAND2, CCDC181, E2F1, DHX30, WDR6, HPRT1, LBR, RRP1B, MYO3A, ZSWIM5, PHGDH, CDK16, HTATSF1,
PRCC, DRD5P1, C8orf33, TSC22D3, GRK6, TBC1D10B, NKX6-1, PAGR1, ZNF664, NEFM, ENHO, EEF2, IFT27, PRRT4, VASH1, SMTNL2, HMGB2, CBS, OR13Z2P, DIS3, MCM7, MGAT3, ELP1, SHD, PI4KAP1,
RPL3, RP11-577H5.5, RAB6B, TRMT2A, GPC3, SCML2, HTR6, AIFM1, RPL7L1, RPS4XP21, SNRNP70, RNASEH2A, FAM199X, EPHA6, TMEM9, RP5-862P8.2, RPL8, HOXB8, OR13J1, RFC3, GFI1, PYGO2, CHAF1B, HDAC2, GPR50
